GO term: glucoside transmembrane transporter activity
Species: Bos taurus
Database: Gene Ontology annotations
Description: Enables the transfer of glucosides from one side of a membrane to the other. Glucosides are glycosides in which the sugar group is a glucose residue.
Identifier: GO:0042947
Parent terms: is a carbohydrate derivative transmembrane transporter activity
Child terms with annotated genes: alpha-glucoside transmembrane transporter activity (1)
Aspect: molecular function
Evidence codes: IEA electronic annotation

Genes annotated directly (1):
- SLC50A1 (solute carrier family 50 member 1): enables, IEA

Further genes annotated to more specific terms (1):
SLC5A1
